Lipodystrophy
Homo sapiens, Comparative Toxicogenomics Database

Identifier: MESH:D008060

Marker or mechanism genes (4):
- BSCL2 (BSCL2 lipid droplet biogenesis associated, seipin): PMID 25462787
- PARP2 (poly(ADP-ribose) polymerase 2): PMID 21417348
- POLD1 (DNA polymerase delta 1, catalytic subunit): PMID 23770608
- ZMPSTE24 (zinc metallopeptidase STE24): PMID 12913070
